PHOX2B Effects in Neuroblastoma
Homo sapiens, Enrichr library Elsevier Pathway Collection

Set type: genes taking part in a curated pathway
Resource: http://www.transgene.ru/disease-pathways/

Genes (28):
PHOX2A JAG1 MSX1 HEY1 NOTCH3 DBH ALK PHOX2B BMP2 HES1 RET NEUROD1 EP300 BMP7 BMP4 ADAM17 NOTCH1 ASCL1 RBPJ DLL4 MAML1 GATA3 TH SOX10 HPCAL1
DLL1 DLK1 HAND2
